ICD10:C5
Homo sapiens, DISEASES (Jensen lab), knowledge channel; confidence from 1 to 5

Genes annotated directly: confidence 5, MedlinePlus (33):
- AKT1 (AKT serine/threonine kinase 1)
- ATM (ATM serine/threonine kinase)
- BARD1 (BRCA1 associated RING domain 1)
- BRCA1 (BRCA1 DNA repair associated)
- BRCA2 (BRCA2 DNA repair associated)
- BRIP1 (BRCA1 interacting DNA helicase 1)
- CASP8 (caspase 8)
- CDH1 (cadherin 1)
- CHEK2 (checkpoint kinase 2)
- CTLA4 (cytotoxic T-lymphocyte associated protein 4)
- CTNNB1 (catenin beta 1)
- CYP19A1 (cytochrome P450 family 19 subfamily A member 1)
- FGFR2 (fibroblast growth factor receptor 2)
- H19 (H19 imprinted maternally expressed transcript)
- LSP1 (lymphocyte specific protein 1)
- MAP3K1 (mitogen-activated protein kinase kinase kinase 1)
- MRE11 (MRE11 double strand break repair nuclease)
- NBN (nibrin)
- OPCML (opioid binding protein/cell adhesion molecule like)
- PALB2 (partner and localizer of BRCA2)
- PIK3CA (phosphatidylinositol-4,5-bisphosphate 3-kinase catalytic subunit alpha)
- PRKN (parkin RBR E3 ubiquitin protein ligase)
- PTEN (phosphatase and tensin homolog)
- RAD50 (RAD50 double strand break repair protein)
- RAD51 (RAD51 recombinase)
- RAD51C (RAD51 paralog C)
- RAD51D (RAD51 paralog D)
- STK11 (serine/threonine kinase 11)
- TERT (telomerase reverse transcriptase)
- TOX3 (TOX high mobility group box family member 3)
- TP53 (tumor protein p53)
- XRCC2 (X-ray repair cross complementing 2)
- XRCC3 (X-ray repair cross complementing 3)
